Gene set: Thiamine metabolism
Species: Drosophila melanogaster
Database: FlyEnrichr library KEGG 2019
Set type: genes taking part in a curated pathway

Genes (20):
- Alp9 (Alkaline phosphatase 9)
- CG14721 (uncharacterized protein)
- Nfs1 (Nfs1 cysteine desulfurase)
- Alp10 (Alkaline phosphatase 10)
- Alp5 (Alkaline phosphatase 5)
- CG3292
- CG10581 (uncharacterized protein)
- phu (phurba tashi)
- Adk1 (Adenosine kinase 1)
- Alp4 (Alkaline phosphatase 4)
- Alp2 (Alkaline phosphatase 2)
- Alp11 (Alkaline phosphatase 11)
- primo-1 (primo-1)
- Argp (Arginine phosphatase)
- Alp8 (Alkaline phosphatase 8)
- CG1809
- Alp1 (Alkaline phosphatase 1)
- Alp12 (Alkaline phosphatase 12)
- Adk2 (Adenosine kinase 2)
- Alp13 (Alkaline phosphatase 13)
